Organism: Homo sapiens
Source: Harmonizome dataset GeneSigDB Published Gene Signatures
Set type: PubMedID
Association: gene-PubMedID associations by PubMedID of publication reporting gene signature
Measurement: association by data aggregation

Genes (199):
ABCC10, ABI1, ABI2, ACO1, ADH5, AFDN, AFDN-DT, AGAP1, AGGF1, ALOX12B, AMT, ANPEP, APOD, APPBP2, ATF3, ATG9A, ATP1B3, AZGP1, BIN1, BTG2, CA2, CACNA1D, CAMTA2, CCDC88C, CCNE2,
CD180, CD44, CDH6, CDO1, CDS2, CEACAM1, CEBPG, CFB, CFHR4, CFI, CHAF1A, CHRD, CHRDL1, CNPY3, COASY, COL1A2, CRHR2, CSTF3, CYP1B1, CYP2C8, DCUN1D4, DDX49, DENND4B, DESI1, DNAJB1,
DNM3, EIF2S3, EIF3A, EMP2, ETS1, FMOD, FOS, FXYD1, GAB2, GDPD5, GGT1, GLA, GLUL, GPR137B, GPR161, GPS2, GPX3, GRB2, GRK5, GSTT2, GUSB, H2AZ2, H4C13, H4C2, HABP4,
HERC3, HERPUD1, HES1, HNF1B, HOXA10, HOXA4, HOXB2, HOXC4, HOXC6, HSF1, HSPA12A, ID4, IER2, IER3, IFNA21, IGF2R, IL10RB, ING3, ISG20, ITPR1, ITPR3, JUNB, JUND, KCND3, KCNK1,
KCNN4, KIF5B, KLF6, KLK3, KMT2A, LDLR, LEPROTL1, LGALS4, LRP2, LTBP2, MAD2L1, MAFF, MALT1, MAP2K3, MAPK12, MRE11, MTR, MYO1D, MZF1, NDEL1, NDUFAF1, NFIB, NIPA2, NISCH, NR4A1,
ODC1, OLFML2A, OSBP, PAEP, PAGE4, PATZ1, PCGF1, PDCD4, PDGFA, PENK, PEX11A, PEX14, PHF20, PMS2P1, PNLIP, POLR3C, PRDM2, PSMA1, PTPN3, PTPN6, PTPRN2, RALA, RCE1, RFPL3, ROR1,
RPP30, RRAGB, RSBN1, SEL1L3, SELE, SEMA3A, SGMS1, SH2B2, SHANK2, SKAP1, SLC11A2, SLC29A1, SLC5A6, SLC61A1, SLC7A1, SMAD4, SMARCD2, SMG1, SMOX, SNORA48, SOCS2, SOX9, SPOCK3, ST6GAL1, STX7,
SUPT20H, TAF11, THBS2, TM9SF2, TPGS2, TRIB2, TSPAN9, TTK, TWIST1, TYRO3, UBE3A, VEGFC, WASF3, WDR47, WNT5A, WWOX, XRCC1, ZC3H4, ZFP36, ZFP69B, ZNF24, ZNF254, ZW10, ZZZ3

Gene list: 15067324-Table3S
Study: PMID:15067324
Link: http://genesigdb.org/genesigdb/signaturedetail.jsp?signatureId=15067324-Table3S
